# HP_INCREASED_AXIAL_LENGTH_OF_THE_GLOBE

Organism: Homo sapiens
Source: MSigDB 2026.2.Hs, Human Phenotype Ontology

Increased axial length of the globe. Abnormal largeness of the eye with an axial length > 2.5 standard deviations from population mean. [HPO_CONTRIBUTOR:DDD_ncarter]

Members (6):
CPSF1, FBN1, LIM2, LRPAP1, SCO2, WDR26

Exact source: HP:0007800
